NONHSAG054811
Homo sapiens, miEAA, NPInter precursor

microRNAs (3):
hsa-mir-206, hsa-mir-320a, hsa-mir-6807
